# SMARCD1

Organism: Homo sapiens
Source: miEAA, NPInter mature

microRNAs (77):
hsa-miR-1260b hsa-miR-4270 hsa-miR-3142 hsa-miR-100-3p hsa-miR-3143 hsa-miR-148b-3p hsa-miR-548o-3p hsa-miR-3201 hsa-miR-597-5p hsa-miR-766-3p hsa-miR-485-3p hsa-miR-1207-3p hsa-miR-490-3p hsa-miR-760 hsa-miR-148a-3p hsa-miR-99a-3p hsa-miR-875-3p hsa-miR-3133 hsa-miR-3119 hsa-miR-324-3p hsa-miR-1915-3p hsa-miR-2113 hsa-miR-661 hsa-miR-619-3p hsa-miR-483-3p
hsa-miR-1827 hsa-miR-4261 hsa-miR-425-5p hsa-miR-152-3p hsa-miR-744-3p hsa-miR-196a-3p hsa-miR-593-3p hsa-miR-331-3p hsa-miR-150-3p hsa-miR-200c-3p hsa-miR-892a hsa-miR-184 hsa-miR-532-3p hsa-miR-423-3p hsa-miR-2278 hsa-miR-624-3p hsa-miR-3144-3p hsa-miR-4293 hsa-miR-671-3p hsa-miR-3174 hsa-miR-3192-5p hsa-miR-4257 hsa-miR-224-3p hsa-miR-1323 hsa-miR-4308
hsa-miR-323b-3p hsa-miR-1285-3p hsa-miR-122-3p hsa-miR-363-3p hsa-miR-1260a hsa-miR-940 hsa-miR-4254 hsa-miR-200b-3p hsa-miR-7-2-3p hsa-miR-30b-3p hsa-miR-143-3p hsa-miR-3185 hsa-miR-429 hsa-miR-765 hsa-miR-3166 hsa-miR-627-5p hsa-miR-1257 hsa-miR-4269 hsa-miR-612 hsa-miR-6884-5p hsa-miR-3158-3p hsa-miR-136-3p hsa-miR-4315 hsa-miR-4316 hsa-miR-99b-3p
hsa-miR-149-3p hsa-miR-3173-3p
